Organism: Homo sapiens
Source: Enrichr library ProteomicsDB 2020
Set type: proteins with high abundance in a cell line or tissue by mass spectrometry
Resource: https://www.proteomicsdb.org/

Genes (349):
POMP, ITGB8, CSGALNACT2, HNRNPUL1, KDM6A, GET3, SSRP1, HBA2, RPL36, FAAP100, PCBP2, HLA-G, ESYT2, TPCN1, MCM4, DCK, KAT7, PPA2, FBXL12, ENO2, KBTBD11, MOV10, DRAP1, RAP1GDS1, KRTCAP2,
LATS1, CD3D, GNG2, ACOX1, PRKCQ, OSTF1, HNRNPD, HDDC2, CCT4, RPS2, ARHGEF6, IDH2, PRPF19, RTN3, SCCPDH, RGL2, LCK, FAHD2A, ZNRF1, GAMT, F2, WDR54, RCC2, DDX17, NIPSNAP1,
SKP2, ACSF2, GTF3C5, VPS26B, FEN1, ERG28, PHKG2, DDX1, PRKCA, GRAMD4, STARD13, MCAT, EBP, KIAA1586, GPR180, TCP11L1, ELAVL1, CDK6, APOB, ACTL6A, TSLIG3B, PLXNA2, MDP1, NISCH, B2M,
CISD1, CNRIP1, GCAT, TARDBP, PLCL2, TCP1, SAAL1, CCT2, SF3B1, ATP2B4, ACSF3, CUTC, USP39, APEX1, WRAP73, RPL8, USP11, PRKAB1, RFC2, H1-10, BCAT1, PSMA4, DGKE, TFPT, RNF126,
DHX15, FTH1, COMMD8, PAK2, NUBP2, NDEL1, TRERF1, RNASEH2A, XRCC6, CCNL1, PNP, RB1, CLPTM1L, GTF2IRD1, PTPA, ATL3, SREBF2, RUFY3, DDAH2, RPAIN, MANSC1, ADAT1, CTDNEP1, CCT5, BID,
RCE1, TARBP1, TATDN3, KDM2B, KCNAB2, HAGH, FDPS, SERGEF, HP1BP3, LIG4, NEK7, ZDHHC3, RPL26L1, GNAI2, MSMO1, TRAM2, RPA2, CAND1, PHGDH, LYST, DDX59, RPN2, TNRC18, PARP16, USP40,
PAFAH1B3, ADA, ARHGAP39, RAD54L2, PRKAG1, AMZ2, CLEC11A, MTX1, AKR7A2, SETDB1, SERINC5, FAM32A, LANCL1, SATB1, GINS2, DCAKD, GLUL, CARS1, WRNIP1, THEMIS, SURF4, RXRB, CA8, H1-5, IGF2R,
ACO2, OSGEP, SKIC8, CDAN1, ACAT2, AHDC1, BCL11B, NTPCR, PDE6D, CBX2, KATNAL2, ZBTB2, MAPK3, ZNF346, ACLY, NMRK1, HNRNPR, POLG, FDFT1, CD5, TSN, BANF1, MCM3, ATP5F1C, RTCB,
GDI1, WDR1, SIK2, MCM2, DDHD2, ARHGDIB, GRK3, DHCR7, ILF2, ACSS1, YWHAQ, PSMB2, PLCG1, HECA, TNRC6C, VAT1, DHX9, ECI2, CORO1A, CBFB, RPS20, STK39, SEPTIN3, SPTBN1, SFR1,
MT-ND6, RPL14, CAPG, ATPAF2, FCER1G, NRF1, SENP6, PDCD7, POLI, CCT8, SMG5, RFC4, AP2A2, SCML2, SNX14, TTC21B, PLBD2, EMC3, ZNF512, LRRC57, MED18, INPP4A, LRWD1, YARS1, HDAC3,
TMEM135, ELOVL5, SNRNP200, DHPS, BCOR, HMGB2, VAV3, RPS7, REST, CSPP1, PRPF38A, NANP, MCM7, DAZAP1, NAP1L4, CBFA2T2, LCP1, DMXL2, PHF21A, LEF1, MAPK8IP3, ADARB1, FBXO11, PPP2R1A, CCT3,
RPS5, SNRPA1, H3-3B, FECH, TAF10, MIS12, URM1, TUBAL3, WDSUB1, RUNX1, CASZ1, ZAP70, PBRM1, PHF12, PSMC3IP, THOC1, RAP1GAP, TECR, PTBP1, PM20D2, RIC8B, NUCB2, EI24, VPS35, PRPS1,
VBP1, LSS, RAC2, CDC42, LMTK2, RNASEH2C, GALK1, ETS1, SDHC, NUDT2, PRC1, H2AC21, BARD1, DIAPH1, LARP6, SF3B4, TBCE, EIF4A3, BRD1, HSP90AB4P, USP14, IFT27, ZEB1, SLC25A11, ARHGEF2,
SH2D1A, ACTR2, HIKESHI, USP22, NUDT1, MYO1G, CCDC134, ABHD14B, RSPRY1, SRSF7, RPLP1, EPC1, PPP3CC, AHSA1, AARS1, TBX3, DARS1, LSM4, CNDP2, EVI5, LSM5, CENPQ, STAM, R3HCC1

Gene set: Hematopoietic JURKAT BTO:0000661 Jurkat R1
